Organism: Macaca mulatta
Source: Gene Ontology annotations
Aspect: biological process
Evidence codes: IBA biological aspect of ancestor; IEA electronic annotation

Genes annotated directly (7):
- AHSG (alpha 2-HS glycoprotein): involved in, IBA; IEA
- APCS (amyloid P component, serum): involved in, IBA
- CRP (C-reactive protein): involved in, IBA
- INS (insulin): involved in, IEA
- ITIH4 (inter-alpha-trypsin inhibitor heavy chain 4): involved in, IEA
- LBP (lipopolysaccharide binding protein): involved in, IEA; IBA
- ORM1 (orosomucoid 1): involved in, IEA

GO term: acute-phase response
An acute inflammatory response that involves non-antibody proteins whose concentrations in the plasma increase in response to infection or injury of homeothermic animals.
Identifier: GO:0006953
Parent terms: is a acute inflammatory response
